GO term: secondary active sulfate transmembrane transporter activity
Species: Nakaseomyces glabratus CBS 138
Database: Gene Ontology annotations
Description: Enables the secondary active transfer of sulfate from one side of a membrane to the other. Secondary active transport is the transfer of a solute across a membrane, up its concentration gradient. The transporter binds the solute and undergoes a series of conformational changes. Transport works equally well in either direction and is driven by a chemiosmotic source of energy. Secondary active transporters include symporters and antiporters.
Identifier: GO:0008271
Synonyms: secondary active sulphate transmembrane transporter activity; sulphate porter activity
Parent terms: is a sulfate transmembrane transporter activity; is a secondary active transmembrane transporter activity
Aspect: molecular function
Evidence codes: IEA electronic annotation

Genes annotated directly (2):
- CAGL0L12342g: enables, IEA
- CAGL0L09207g: enables, IEA
